Disease: long QT syndrome 12
Species: Rattus norvegicus
Database: Rat Genome Database disease ontology annotations
Description: A long QT syndrome that has material basis in dominant inheritance of mutation in the SNTA1 gene on chromosome 20q11.21.
Identifier: DOID:0110653
Synonyms: LQT12; SNTA1-RELATED CONDITION
Parent terms: is a autosomal dominant disease; is a long QT syndrome
Evidence codes: ISO sequence orthology

Genes annotated directly (2):
- Snta1 (syntrophin, alpha 1): ISO from CTD; ISO from OMIM; ISO from ClinVar PMID:18591664
- Kcnc2 (potassium voltage-gated channel subfamily C member 2): ISO from ClinVar PMID:25741868
